Organism: Mus musculus
Source: miEAA, GO Annotations indirect mature

microRNAs (83):
mmu-miR-10a-5p, mmu-miR-10b-5p, mmu-miR-1195, mmu-miR-1199-5p, mmu-miR-1247-5p, mmu-miR-126a-3p, mmu-miR-129-5p, mmu-miR-15a-5p, mmu-miR-15b-5p, mmu-miR-16-5p, mmu-miR-185-5p, mmu-miR-1903, mmu-miR-1906, mmu-miR-1907, mmu-miR-1927, mmu-miR-1928, mmu-miR-1930-5p, mmu-miR-195a-5p, mmu-miR-19b-3p, mmu-miR-221-3p, mmu-miR-222-3p, mmu-miR-223-3p, mmu-miR-24-3p, mmu-miR-297b-3p, mmu-miR-301b-3p,
mmu-miR-3065-5p, mmu-miR-3082-5p, mmu-miR-3089-5p, mmu-miR-3109-3p, mmu-miR-3110-5p, mmu-miR-322-5p, mmu-miR-324-3p, mmu-miR-329-3p, mmu-miR-335-3p, mmu-miR-339-5p, mmu-miR-340-5p, mmu-miR-3473a, mmu-miR-34b-5p, mmu-miR-362-3p, mmu-miR-362-5p, mmu-miR-375-3p, mmu-miR-425-5p, mmu-miR-431-5p, mmu-miR-466a-3p, mmu-miR-466d-3p, mmu-miR-466d-5p, mmu-miR-466e-3p, mmu-miR-466f-3p, mmu-miR-466h-5p, mmu-miR-466i-3p,
mmu-miR-466i-5p, mmu-miR-466j, mmu-miR-466k, mmu-miR-466l-5p, mmu-miR-466m-3p, mmu-miR-466m-5p, mmu-miR-466n-3p, mmu-miR-466n-5p, mmu-miR-466o-3p, mmu-miR-467g, mmu-miR-497a-5p, mmu-miR-5108, mmu-miR-5113, mmu-miR-5119, mmu-miR-5125, mmu-miR-539-5p, mmu-miR-541-5p, mmu-miR-665-3p, mmu-miR-669b-5p, mmu-miR-669d-5p, mmu-miR-669e-5p, mmu-miR-669m-3p, mmu-miR-669m-5p, mmu-miR-694, mmu-miR-702-3p,
mmu-miR-706, mmu-miR-709, mmu-miR-758-3p, mmu-miR-7b-5p, mmu-miR-804, mmu-miR-875-5p, mmu-miR-881-3p, mmu-miR-882

microRNA set: regulation of endocytosis (GO:0030100)
